Organism: Homo sapiens
Source: Harmonizome dataset GO Cellular Component Annotations 2025
Set type: cellular component
Association: gene-cellular component associations from curated gene annotations
Measurement: association by literature curation

Genes (17):
ARCN1, COPA, COPB1, COPB2, COPE, COPG1, COPG2, COPZ1, COPZ2, DIPK2A, KDELR1, KDELR2, KDELR3, SCYL1, TMED3, TMED7, VMA12

Gene list: COPI-coated vesicle membrane
The lipid bilayer surrounding a COPI-coated vesicle. (Gene Ontology, GO_0030663)
Link: http://amigo.geneontology.org/amigo/term/GO:0030663
